Organism: Macaca mulatta
Source: Gene Ontology annotations
Aspect: biological process
Evidence codes: IEA electronic annotation

Genes annotated directly: involved in, IEA (6):
RIPK2, INAVA, IRF5, XIAP, OTULIN, LACC1

GO term: nucleotide-binding oligomerization domain containing 2 signaling pathway
The series of molecular signals initiated by the binding of a ligand (such as a bacterial peptidoglycan) to a cytoplasmic nucleotide-binding oligomerization domain containing 2 (NOD2) protein receptor, and ending with regulation of a downstream cellular process.
Identifier: GO:0070431
Synonyms: NOD2 signaling pathway; nucleotide-binding oligomerization domain containing 2 signalling pathway
Parent terms: is a nucleotide-binding domain, leucine rich repeat containing receptor signaling pathway
